diflunisal
Homo sapiens, DSigDB

Evidence: approved drug, PubChem bioassay activity

Targets (8):
- NFE2L2 (NFE2 like bZIP transcription factor 2): Potency 13.3322 uM
- PTGS2 (prostaglandin-endoperoxide synthase 2)
- ALB (albumin): Kd 1.23027 uM
- PPARG (peroxisome proliferator activated receptor gamma)
- CA2 (carbonic anhydrase 2): IC50 2.7 uM; Ki 9.37 uM
- CA1 (carbonic anhydrase 1): IC50 3.38 uM; Ki 8.45 uM
- PTGS1 (prostaglandin-endoperoxide synthase 1)
- SLC12A5 (solute carrier family 12 member 5)
